ATP metabolic process
Mus musculus, Gene Ontology annotations

The chemical reactions and pathways involving ATP, adenosine triphosphate, a universally important coenzyme and enzyme regulator.

Identifier: GO:0046034
Synonyms: ATP metabolism
Parent terms: is a nucleoside triphosphate metabolic process; is a purine ribonucleotide metabolic process; is a purine ribonucleoside triphosphate metabolic process
Child terms with annotated genes: glycolytic process (59); ATP biosynthetic process (81); ATP generation from poly-ADP-D-ribose (4)
Aspect: biological process
Evidence codes: IBA biological aspect of ancestor; IDA direct assay; IEA electronic annotation; IGI genetic interaction; IMP mutant phenotype; ISO sequence orthology; ISS sequence or structural similarity

Genes annotated directly (17):
- Abcc6 (ATP-binding cassette, sub-family C member 6): involved in, IEA; ISO (occurs in extracellular region) PMID:28592560
- Abcc9 (ATP-binding cassette, sub-family C member 9): acts upstream of or within, IDA PMID:20123112
- Ampd2 (adenosine monophosphate deaminase 2): involved in, IMP PMID:22212473; IGI with Ampd3 PMID:23911318
- Ampd3 (adenosine monophosphate deaminase 3): acts upstream of or within, IMP PMID:23439682 | involved in, IMP PMID:23078545; IGI with Ampd2 PMID:23911318
- Atp6v1b1 (ATPase, H+ transporting, lysosomal V1 subunit B1): acts upstream of or within, IMP PMID:24051376 | involved in, IEA
- Atp7a (ATPase, copper transporting, alpha polypeptide): acts upstream of or within, IMP (occurs in brain) PMID:11311799
- Bad (BCL2-associated agonist of cell death): involved in, IMP PMID:18223655
- Bloc1s6 (biogenesis of lysosomal organelles complex-1, subunit 6, pallidin): acts upstream of or within, IMP PMID:12485443
- Cfh (complement component factor h): acts upstream of or within, IMP PMID:26149919
- Enpp1 (ectonucleotide pyrophosphatase/phosphodiesterase 1): involved in, IDA PMID:23027977; IBA; IEA; ISO (part of response to ATP) PMID:25644539; 1 more
- Enpp3 (ectonucleotide pyrophosphatase/phosphodiesterase 3): involved in, IMP PMID:25692702; ISS; IEA; ISO
- Fignl1 (fidgetin-like 1): involved in, ISS
- Nt5e (5' nucleotidase, ecto): involved in, IEA; ISO (part of response to ATP) PMID:25644539
- S100a1 (S100 calcium binding protein A1): acts upstream of or within, IDA (occurs in cardiac muscle cell) PMID:17438143; IMP (occurs in cardiac muscle cell) PMID:17438143
- Selenon (selenoprotein N): acts upstream of or within, IMP PMID:32661288
- Slc25a25 (solute carrier family 25 (mitochondrial carrier, phosphate carrier), member 25): acts upstream of or within, IMP PMID:21296886
- Vcp (valosin containing protein): involved in, IDA PMID:12847084

Genes annotated directly: involved in, ISO (4):
Clpx, Hspa1a, Hspa1b, Hspa8

Genes annotated directly: involved in, IEA (8):
- Ak1 (adenylate kinase 1)
- Ak2 (adenylate kinase 2)
- Ak4 (adenylate kinase 4)
- Ak5 (adenylate kinase 5)
- Atp5f1a (ATP synthase F1 subunit alpha)
- Atp5f1b (ATP synthase F1 subunit beta)
- Atp6v1a (ATPase, H+ transporting, lysosomal V1 subunit A)
- Atp6v1b2 (ATPase, H+ transporting, lysosomal V1 subunit B2)

Genes annotated directly: involved in, IEA; ISO (8):
- Atp1a2 (ATPase, Na+/K+ transporting, alpha 2 polypeptide)
- Atp1b1 (ATPase, Na+/K+ transporting, beta 1 polypeptide)
- Ctns (cystinosis, nephropathic)
- Myh3 (myosin, heavy polypeptide 3, skeletal muscle, embryonic)
- Myh6 (myosin, heavy polypeptide 6, cardiac muscle, alpha)
- Myh7 (myosin, heavy polypeptide 7, cardiac muscle, beta)
- Myh8 (myosin, heavy polypeptide 8, skeletal muscle, perinatal)
- Ola1 (Obg-like ATPase 1)

Further genes annotated to more specific terms (138):
Adpgk, Ak3, Aldoa, Aldoart2, Aldob, Aldoc, Atg5lrt, Atp5f1c, Atp5f1d, Atp5f1e, Atp5mc1, Atp5mc2, Atp5mc3, Atp5me, Atp5mf, Atp5mg, Atp5pb, Atp5pd, Atp5pf, Atp5po, Bcl2l13, Bpgm, Col6a1, Cox11, Cox6b2,
Eno1, Eno2, Eno3, Eno4, Ep300, Fabp1, Fam3a, Fkrp, Foxk1, Foxk2, Gale, Galk1, Galt, Gapdh, Gapdhrt, Gapdhrt2, Gapdhs, Gck, Gpi1, Gpr87, Hk1, Hk2, Hk3, Hkdc1, Hspa12a,
Khk, Ldhc, Ldhd, Letmd1, Lipa, Mfsd8, Mims2, Mpi, mt-Atp6, mt-Atp8, mt-Nd1, mt-Nd2, mt-Nd3, mt-Nd4, mt-Nd4l, mt-Nd5, mt-Nd6, Mttp, Ndufa1, Ndufa10, Ndufa11, Ndufa12, Ndufa13, Ndufa2, Ndufa3,
Ndufa5, Ndufa6, Ndufa7, Ndufa8, Ndufa9, Ndufab1, Ndufb1, Ndufb10, Ndufb11, Ndufb2, Ndufb3, Ndufb4, Ndufb5, Ndufb6, Ndufb7, Ndufb8, Ndufb9, Ndufc1, Ndufc2, Ndufs1, Ndufs2, Ndufs3, Ndufs4, Ndufs5, Ndufs6,
Ndufs7, Ndufs8, Ndufv1, Ndufv2, Ndufv3, Nmnat1, Nudt2, Nudt5, Parg, Parp1, Pfkfb1, Pfkfb2, Pfkfb3, Pfkfb4, Pfkl, Pfkm, Pfkp, Pgam1, Pgam2, Pgk1, Pgk2, Pklr, Pkm, Ran, Rasl2-9,
Sdha, Sdhb, Sdhc, Sdhd, Sirt6, Slc25a13, Stoml2, Tgfb1, Tkfc, Tpi1, Ucp2, Xpo4, Yap1
